# Amelogenesis imperfecta local hypoplastic form

Organism: Homo sapiens
Source: DisGeNET, all sources
Class: Congenital Abnormality

Score 0.3 or more (7):
LAMB3 ENAM AMBN ACP4 ITGB6 LAMA3 RELT

Score below 0.1, mostly text-mined (2):
FAM20A, FAM20C

UMLS: C0399367
